microRNA set: mesenchymal cell apoptotic process
Species: Homo sapiens
Database: miEAA, miRPathDB GO Biological process mature

microRNAs (5):
hsa-miR-22-3p, hsa-miR-145-5p, hsa-miR-138-5p, hsa-miR-199a-5p, hsa-miR-199b-5p
